Set: Refractory anemia, without ringed sideroblasts, without excess blasts
Species: Homo sapiens
Database: Enrichr library DisGeNET
Set type: genes associated with a disease
Resource: https://www.disgenet.org

Genes (30):
- ACHE (acetylcholinesterase (Yt blood group))
- ALAS2 (5'-aminolevulinate synthase 2)
- AR (androgen receptor)
- BCHE (butyrylcholinesterase)
- CBL (Cbl proto-oncogene)
- CD34 (CD34 molecule)
- CD55 (CD55 molecule (Cromer blood group))
- CD59 (CD59 molecule (CD59 blood group))
- CDKN2B (cyclin dependent kinase inhibitor 2B)
- CSF1 (colony stimulating factor 1)
- CSF1R (colony stimulating factor 1 receptor)
- CSF3 (colony stimulating factor 3)
- EPO (erythropoietin)
- F2R (coagulation factor II thrombin receptor)
- FANCB (FA complementation group B)
- FLT3 (fms related receptor tyrosine kinase 3)
- FTMT (ferritin mitochondrial)
- GDF15 (growth differentiation factor 15)
- HAMP (hepcidin antimicrobial peptide)
- IL3 (interleukin 3)
- JAK2 (Janus kinase 2)
- NRAS (NRAS proto-oncogene, GTPase)
- PAFAH1B1 (platelet activating factor acetylhydrolase 1b regulatory subunit 1)
- RARS1 (arginyl-tRNA synthetase 1)
- RUNX1 (RUNX family transcription factor 1)
- SF3B1 (splicing factor 3b subunit 1)
- TET2 (tet methylcytosine dioxygenase 2)
- THPO (thrombopoietin)
- TP53 (tumor protein p53)
- YWHAE (tyrosine 3-monooxygenase/tryptophan 5-monooxygenase activation protein epsilon)
